Organism: Homo sapiens
Source: DisGeNET, curated associations
Class: Finding

Associated genes (15):
- LNPK (lunapark, ER junction formation factor): score 0.40; GENOMICS_ENGLAND; 1 papers
- FCSK (fucose kinase): score 0.40; GENOMICS_ENGLAND; 1 papers
- CDK8 (cyclin dependent kinase 8): score 0.30; GENOMICS_ENGLAND; 1 papers
- AP2M1 (adaptor related protein complex 2 subunit mu 1): score 0.30; GENOMICS_ENGLAND; 1 papers
- DDX6 (DEAD-box helicase 6): score 0.30; GENOMICS_ENGLAND; 1 papers
- ATN1 (atrophin 1): score 0.30; GENOMICS_ENGLAND; 1 papers
- POLR2A (RNA polymerase II subunit A): score 0.30; GENOMICS_ENGLAND; 1 papers
- POU3F3 (POU class 3 homeobox 3): score 0.30; GENOMICS_ENGLAND; 1 papers
- SMARCD1 (SWI/SNF related BAF chromatin remodeling complex subunit D1): score 0.30; GENOMICS_ENGLAND; 1 papers
- VAMP2 (vesicle associated membrane protein 2): score 0.30; GENOMICS_ENGLAND; 1 papers
- PIGB (phosphatidylinositol glycan anchor biosynthesis class B): score 0.30; GENOMICS_ENGLAND; 1 papers
- AGO1 (argonaute RISC component 1): score 0.30; GENOMICS_ENGLAND; 1 papers
- PIGP (phosphatidylinositol glycan anchor biosynthesis class P): score 0.30; GENOMICS_ENGLAND; 1 papers
- TRPM3 (transient receptor potential cation channel subfamily M member 3): score 0.30; GENOMICS_ENGLAND; 2 papers
- SNX27 (sorting nexin 27): score 0.30; GENOMICS_ENGLAND; 1 papers

Disease: Generalized hypotonia
UMLS: C1858120
